Organism: Homo sapiens
Source: Enrichr library Rummagene transcription factors
Set type: gene sets mined from supplementary tables of open-access papers
Resource: https://rummagene.com/

Genes (20):
KCNJ15, LIG3, CALU, CHD9, COL27A1, SNAPC4, POLR1F, DNAJC12, VWF, COL23A1, CEP128, ACOXL, KBTBD3, PARVA, CILK1, ELOVL6, TCIRG1, GNG11, PTPRG, ANKRD66

Set: PMC8117616-12864 2021 7643 MOESM7 ESM.xlsx-1 CHA GWAS SNP results-Gene Symbol TCFL5
Study: PMC8117616
